voltage-gated potassium channel activity involved in atrial cardiac muscle cell action potential repolarization
Rattus norvegicus, Gene Ontology annotations

Enables the transmembrane transfer of a potassium ion by a voltage-gated channel through the plasma membrane of an atrial cardiomyocyte contributing to the repolarization phase of an action potential. A voltage-gated channel is a channel whose open state is dependent on the voltage across the membrane in which it is embedded.

Identifier: GO:0086089
Synonyms: voltage-gated potassium channel activity involved in atrial cardiomyocyte action potential repolarization
Parent terms: is a voltage-gated potassium channel activity involved in cardiac muscle cell action potential repolarization
Aspect: molecular function
Evidence codes: IBA biological aspect of ancestor; ISO sequence orthology

Genes annotated directly (3):
- Kcna5 (potassium voltage-gated channel subfamily A member 5): enables, ISO
- Kcnj5 (potassium inwardly-rectifying channel, subfamily J, member 5): enables, ISO
- Kcnq1 (potassium voltage-gated channel subfamily Q member 1): enables, IBA; ISO
